# Zinc finger, RING-type

Organism: Caenorhabditis elegans
Source: WormEnrichr library InterPro Domains 2019
Set type: genes whose proteins contain a domain or belong to a family

Genes (25):
apc-11 arc-1 brap-2 brc-1 brd-1 chd-3 hrdl-1 nfx-1 nhl-1 plr-1 prx-10 prx-12 rbx-1 rde-11 rfp-1 rle-1 rnf-113 rnf-121 rnf-5 rpm-1 rpy-1 sel-11 siah-1 vps-11 vps-41
